ClinVar Gene-Phenotype Associations
Organism: Homo sapiens
Source: Harmonizome
SNP-phenotype associations curated by ClinVar users from various sources

ANO5 (Osteogenesis imperfecta Levin type)
KIT (Mast cell disease, systemic)
CSF2RA (Surfactant metabolism dysfunction, pulmonary, 4)
KCNE1 (Jervell and Lange-Nielsen syndrome 2)
EYA1 (Branchiootic syndrome; A syndrome characterized by malformations of the outer, middle and inner ear and branchial and renal malformations. Mutations of the EYA1, SIX1 and SIX5 genes are associated with the syndrome. (Human Disease Ontology, DOID_0060232))
KMT2A, NIPBL, TAF6 (Cornelia de Lange syndrome 1)
RHO (Congenital stationary night blindness, autosomal dominant 1)
PDGFRB (Basal ganglia calcification, idiopathic, 4)
TFAP2A (Branchiooculofacial syndrome; An autosomal dominant disease that is characterized by low birth weight and growth retardation, bilateral branchial clefts. (Human Disease Ontology, DOID_0050691))
ITGB4 (Epidermolysis bullosa with pyloric atresia)
SMN1 (Kugelberg-Welander disease; OMIM mapping confirmed by DO. [SN]. (Human Disease Ontology, DOID_12376))
COL3A1, MYH11 (Familial aortopathy)
MCEE (Methylmalonyl-CoA epimerase deficiency)
RPGRIP1 (Leber congenital amaurosis 6)
PSPH (Deficiency of phosphoserine phosphatase)
IFT43 (Cranioectodermal dysplasia 3)
KCNE2, KCNH2, SCN5A (Acquired long QT syndrome; A form of long QT syndrome in which malfunction of the cardiac ion channels is caused by drugs or metabolic abnormalities. Common genetic variation may influence susceptibility to acquired long QT syndrome. (Experimental Factor Ontology, EFO_0005138))
TPM1 (Familial hypertrophic cardiomyopathy 3)
ACTN2, JPH2, MYBPC3, MYH7, MYL3 (Primary familial hypertrophic cardiomyopathy)
SETD5 (Mental retardation, autosomal dominant 23)
TWNK (Perrault syndrome 5)
COL9A3 (Epiphyseal dysplasia, multiple, 3, with myopathy)
GCK (Diabetes mellitus, gestational)
SDCCAG8 (Senior-Loken syndrome 7)
TP63 (Rapp-Hodgkin ectodermal dysplasia syndrome)
BBS12 (Bardet-Biedl syndrome 12)
RAB3GAP2 (Warburg micro syndrome 2)
CASR, GCM2, PTH (Hypocalcemia, autosomal dominant)
TRPM1 (Congenital stationary night blindness, type 1C)
IFT140 (Renal dysplasia, retinal pigmentary dystrophy, cerebellar ataxia and skeletal dysplasia)
